# amyotrophic lateral sclerosis type 22

Organism: Saccharomyces cerevisiae S288C
Source: Alliance of Genome Resources disease annotations
Evidence codes: IEA electronic annotation; ISS sequence or structural similarity

An amyotrophic lateral sclerosis that has material basis in mutation in the TUBA4A gene on chromosome 2q35.

Associated genes (2):
- TUB1 (alpha-tubulin TUB1): implicated via orthology, IEA based on TUBA4A (Hsa) | implicated, ISS based on TUBA4A (Hsa) PMID:37509182
- TUB3 (alpha-tubulin TUB3): implicated via orthology, IEA based on TUBA4A (Hsa) | implicated, ISS based on TUBA4A (Hsa) PMID:37509182

Identifier: DOID:0060355
Synonyms: ALS 22; ALS22; amyotrohpic lateral sclerosis 22 with or without frontotemporal dementia; amyotrophic lateral sclerosis 22; amyotrophic lateral sclerosis 22 with frontotemporal dementia; amyotrophic lateral sclerosis 22 with or without frontotemporal dementia
Parent terms: is a amyotrophic lateral sclerosis; is a frontotemporal dementia
